Organism: Bos taurus
Source: Gene Ontology annotations
Aspect: biological process
Evidence codes: IBA biological aspect of ancestor; IEA electronic annotation

Genes annotated directly (2):
- BBS5 (Bardet-Biedl syndrome 5): involved in, IEA
- LEMD2 (LEM domain nuclear envelope protein 2): involved in, IEA

Genes annotated directly: involved in, IBA (4):
- MYF5 (myogenic factor 5)
- MYF6 (myogenic factor 6)
- MYOD1 (myogenic differentiation 1)
- MYOG (myogenin)

Further genes annotated to more specific terms (4):
- MEGF10 (multiple EGF like domains 10)
- LOC536229 (paired box protein Pax-7)
- SIX4 (SIX homeobox 4)
- MSTN (myostatin)

GO term: skeletal muscle cell differentiation
The process in which a relatively unspecialized cell acquires specialized features of a skeletal muscle cell, a somatic cell located in skeletal muscle.
Identifier: GO:0035914
Parent terms: is a cell differentiation; part of skeletal muscle tissue development
Child terms with annotated genes: skeletal muscle satellite cell differentiation (3); skeletal muscle fiber differentiation (1)
